Set: TG(18:2(9Z,12Z)/20:3n6/22:4(7Z,10Z,13Z,16Z))
Species: Homo sapiens
Database: Harmonizome dataset HMDB Metabolites of Enzymes
Link: http://www.hmdb.ca/metabolites/HMDB52672
Set type: metabolite
Association: protein-metabolite associations by manual literature curation
Measurement: association by literature curation

Genes (34):
- APOA1 (apolipoprotein A1)
- APOA4 (apolipoprotein A4)
- APOA5 (apolipoprotein A5)
- APOB (apolipoprotein B)
- APOC3 (apolipoprotein C3)
- APOE (apolipoprotein E)
- CD36 (CD36 molecule (CD36 blood group))
- CEL (carboxyl ester lipase)
- CES1 (carboxylesterase 1)
- CETP (cholesteryl ester transfer protein)
- CPT1A (carnitine palmitoyltransferase 1A)
- CPT1B (carnitine palmitoyltransferase 1B)
- CPT2 (carnitine palmitoyltransferase 2)
- DGAT1 (diacylglycerol O-acyltransferase 1)
- DGAT2 (diacylglycerol O-acyltransferase 2)
- LIPA (lipase A, lysosomal acid type)
- LIPC (lipase C, hepatic type)
- LIPE (lipase E, hormone sensitive type)
- LIPF (lipase F, gastric type)
- LIPG (lipase G, endothelial type)
- LPL (lipoprotein lipase)
- MGLL (monoglyceride lipase)
- MOGAT1 (monoacylglycerol O-acyltransferase 1)
- MOGAT2 (monoacylglycerol O-acyltransferase 2)
- MOGAT3 (monoacylglycerol O-acyltransferase 3)
- MTTP (microsomal triglyceride transfer protein)
- P4HB (prolyl 4-hydroxylase subunit beta)
- PLB1 (phospholipase B1)
- PNLIP (pancreatic lipase)
- PNLIPRP1 (pancreatic lipase related protein 1)
- PNLIPRP2 (pancreatic lipase related protein 2 (gene/pseudogene))
- PNPLA3 (patatin like domain 3, 1-acylglycerol-3-phosphate O-acyltransferase)
- PNPLA4 (patatin like domain 4, phospholipase and triacylglycerol lipase)
- SLC27A1 (solute carrier family 27 member 1)
